# chorioretinitis

Organism: Xenopus tropicalis
Source: Alliance of Genome Resources disease annotations
Evidence codes: IEA electronic annotation

Inflammation of the choroid in which the sensory retina becomes edematous and opaque. The inflammatory cells and exudate may burst through the sensory retina to cloud the vitreous body.

Associated genes (7):
- col2a1 (collagen, type II, alpha 1): implicated via orthology, IEA based on COL2A1 (Hsa)
- cxcl2 (C-X-C motif chemokine ligand 2): marker via orthology, IEA based on CXCL8 (Hsa)
- cxcl8a (C-X-C motif chemokine ligand 8a gene 1): marker via orthology, IEA based on CXCL8 (Hsa)
- cxcl8a.2 (C-X-C motif chemokine ligand 8a gene 2): marker via orthology, IEA based on CXCL8 (Hsa)
- cxcl8b.2 (C-X-C motif chemokine ligand 8b gene 2): marker via orthology, IEA based on CXCL8 (Hsa)
- il10 (interleukin 10): implicated via orthology, IEA based on IL10 (Hsa)
- il6 (interleukin 6): implicated via orthology, IEA based on IL6 (Hsa)

Further genes annotated to more specific terms (2):
- mhc1-uca (major histocompatibility complex, class 1, UC alpha chain)
- mhc1-uaa (major histocompatibility complex, class I, UA alpha chain)

Identifier: DOID:8886
Synonyms: Chorioretinitides; Choroidoretinitis; Retinochoroiditis
Parent terms: is a choroiditis; is a retinitis
Child terms with annotated genes: birdshot chorioretinopathy (2)
